dCDK-1
Homo sapiens, Probes & Drugs

Targets (4):
- CCND1 (cyclin D1): biochemical pActivity 8.2
- CCND3 (cyclin D3): biochemical pActivity 7.8
- CDK4 (cyclin dependent kinase 4): biochemical pActivity 8.2
- CDK6 (cyclin dependent kinase 6): biochemical pActivity 7.8
